Curated Gene Ontology annotations of one organism
Evidence codes: ISS sequence or structural similarity

polysaccharide binding (molecular function, GO:0030247)
- XTHB (Probable xyloglucan endotransglucosylase/hydrolase protein B): enables, ISS
- XTHA (Xyloglucan endotransglucosylase/hydrolase protein A): enables, ISS

Organism: Vigna angularis
